Organism: Danio rerio
Source: ZFIN single-gene phenotypes, by affected structure or process
Aspect: zebrafish anatomy

Genes whose perturbation gives this phenotype (1):
- tnnt2a (troponin T type 2a (cardiac)): (mislocalised) WT + MO1-tnnt2a ZDB-PUB-140924-1

Phenotype: chromaffin cell
A cell that stores epinephrine secretory vesicles. During times of stress, the nervous system signals the vesicles to secrete their hormonal content. Their name derives from their ability to stain a brownish color with chromic salts. Characteristically, they are located in the adrenal medulla and paraganglia of the sympathetic nervous system.
Identifier: ZFA:0009099
Synonyms: phaeochromocyte
Parent terms: is a anatomical entity; is a neuroendocrine cell
